Transcription factor: DPF1 (double PHD fingers 1)
Species: Homo sapiens
Database: ChEA3 tissue library, innate immunity
Content: genes co-expressed with the factor in samples of this tissue

Co-expressed genes (300):
DISP2, GRIK2, ARHGEF4, SYT5, CHGB, VAMP2, MAST1, LSAMP, ATCAY, NEGR1, PSIP1, ATP8A2, RGMA, GABRA2, LRRC49, DNAJC18, RUNDC3A, SLITRK2, MPPED2, AP3B2, ERBB2, SPAG16, ATAT1, CEP89, KLHL7,
ADCY2, MCF2L, CELF5, SLC7A14, XKR4, FRRS1L, RNF157, FN3K, GPRASP3, GABRG3, SCUBE2, IFT81, SRCIN1, DRAXIN, GNAL, NALF1, MAPT, AS3MT, GPC2, SCD5, MAPK8IP2, GNG4, ST6GAL2, CSNK1E, GPR173,
STX1B, ATP1A3, NLGN4X, FAXC, JPH4, RPGRIP1L, LMX1B, PPP2R2C, PODXL2, STMN2, MYT1L, MORN4, GABRB3, PCDHA4, SHANK2, TSPAN6, SVOP, SBK1, APLP1, SCN3B, VSNL1, APBA2, OLFM1, ISLR2, CFAP263,
CACNG8, PDZD4, NOVA1, HUNK, C1QTNF6, NSG2, GNAO1, LMTK3, PAAF1, NFIB, KCTD1, PPP2R2B, CDH20, NUDCD2, NRXN2, GPM6A, CBLN1, CNKSR2, SYT16, ALDH7A1, CCDC184, REEP1, KLC1, TUBB4A, ZNF74,
TUB, DPYSL5, DNER, CRMP1, SLC29A4, ATRX, ADCYAP1, LHFPL4, RP11-382A20.3, ELAVL4, RAB3A, DYNC2LI1, SV2A, HSDL1, CDH8, INA, MARCHF4, STMN3, NCAN, CPE, KIAA1549, PSD2, ABCA3, SYT4, TMEM35A,
KCNQ2, CDH4, NFASC, C3orf70, RCN2, CTNNA2, CHD5, GAREM2, SCAI, TCEAL2, NXPH4, CSMD2, BMP7, SYT13, PKIA, NSG1, LRRN2, GRIK5, ZFP14, SLC17A6, TUNAR, IFT38, FEZ1, ARK2C, RGS8,
SLC4A8, TBC1D24, ZNF853, NGRN, IGFBP2, ST8SIA1, SCHIP1, TUBB2B, ABCA8, MACROD2, NDRG4, FAM229B, GNAZ, SUN1, NTM, NDN, STMN4, PCSK1N, LARGE1, CELF4, RGMB, CRB1, NPHP1, CD24, CAMKV,
ADGRB2, GDAP1L1, ARHGEF9, NLGN3, CASTOR3P, CADPS, GNG2, PNMA8A, MAPK8IP1, CDK5R2, PALM, CDK5R1, TMEM59L, POU4F1, ADD2, NAPB, OBSL1, NREP, ARL10, SNAP25, FGF11, IRX2, FSD1, DBN1, NYAP1,
ACTL6B, MAGED4B, SRGAP3, DPYSL3, TTLL7, MLLT11, NUDT11, CSPG5, PRR36, DYNC1LI2, DYNC2I1, SOBP, RFTN2, CALB2, SNAP91, NAP1L3, ADCY5, SMIM10L2A, RUNDC3B, KIF26B, CACNG4, L1CAM, DOK4, SEZ6L, LARP6,
DPP10, SPARCL1, BRSK2, TCAF1, NTRK3, MAGED4, KIF3A, SHC3, BRD3OS, CNTNAP3B, EBF3, TAFA2, SALL2, FAM171A2, REEP2, RAB6B, CACNG7, CTXN1, POU3F3, ROBO2, KIAA0408, RBFOX1, B4GALNT4, SLC6A17, SHROOM2,
VAT1L, NRXN1, SLAIN1, GJC1, FAM171A1, AGAP1, GRIN2B, GNG3, CORO2B, TSPAN5, DLG2, B4GAT1, CPLX2, PTPRN2, EFNB3, BEX1, SIX2, MEX3A, DPYSL4, KLHDC8A, DCLK2, ADGRL1, GALNT8, CERS1, LRRC4B,
CASC3, DENND2B, ENO2, CNTFR, IL17RD, NMNAT2, KIF3C, CLIP3, RCOR2, PAK3, ST8SIA2, SLC22A17, MAP9, TSPAN7, GRIA2, PIANP, DAB2IP, LDB2, TUBB3, SULT4A1, ARFGEF3, TMEM196, BEX5, NCAM1, ZNF470
